Organism: Rattus norvegicus
Source: Rat Genome Database disease ontology annotations
Evidence codes: ISO sequence orthology

Genes annotated directly (1):
- Atp1a1 (ATPase Na+/K+ transporting subunit alpha 1): ISO from OMIM; ISO from ClinVar PMID:17576681

Disease: Charcot-Marie-Tooth disease type 2DD
A Charcot-Marie-Tooth disease type 2 characterized by neuropathy mainly affecting the lower limbs that has material basis in heterozygous mutation in the ATP1A1 gene on chromosome 1p13.1.
Identifier: DOID:0111558
Synonyms: ATP1A1-related autosomal dominant Charcot-Marie-Tooth disease type 2; ATP1A1-related CMT2; Charcot-Marie-Tooth disease, axonal, type 2DD; Charcot-Marie-Tooth neuropathy, type 2DD; CMT2DD
Parent terms: is a Charcot-Marie-Tooth disease type 2; is a autosomal dominant disease
